Organism: Rattus norvegicus
Source: Gene Ontology annotations
Aspect: biological process
Evidence codes: ISO sequence orthology

Genes annotated directly (2):
- Tbx1 (T-box transcription factor 1): acts upstream of or within, ISO
- Plxna4 (plexin A4): acts upstream of or within, ISO

GO term: vagus nerve morphogenesis
The process in which the anatomical structure of the vagus nerve is generated and organized. This nerve is primarily sensory but also has visceromotor components. It originates in the brain stem and controls many autonomic functions of the heart, lungs, stomach, pharynx, larynx, trachea, esophagus and other gastrointestinal tract components. It controls some motor functions such as speech. The sensory branches mediate sensation from the pharynx, larynx, thorax and abdomen; it also innervates taste buds in the epiglottis.
Identifier: GO:0021644
Parent terms: is a cranial nerve morphogenesis; part of vagus nerve development
